Organism: Rattus norvegicus
Source: miEAA, GO Annotations indirect mature

microRNAs (18):
- rno-miR-1-3p
- rno-miR-100-5p
- rno-miR-101a-3p
- rno-miR-133a-5p
- rno-miR-150-5p
- rno-miR-15b-5p
- rno-miR-16-5p
- rno-miR-200a-3p
- rno-miR-203a-3p
- rno-miR-221-5p
- rno-miR-223-3p
- rno-miR-29a-3p
- rno-miR-29b-3p
- rno-miR-30a-3p
- rno-miR-34a-5p
- rno-miR-383-5p
- rno-miR-99a-5p
- rno-miR-99b-5p

microRNA set: cell-cell adhesion (GO:0098609)
